Organism: Homo sapiens
Source: TransmiR v3, ChIP-seq

Level 1: binding at a predicted promoter (8):
- hsa-mir-7976
- hsa-mir-204
- hsa-mir-6825
- hsa-mir-12136
- hsa-mir-3128
- hsa-mir-554
- hsa-mir-6794
- hsa-mir-661

Level 2: binding at a promoter supported by high-throughput data (1):
- hsa-mir-3121

Transcription factor: AHRR (aryl hydrocarbon receptor repressor)
